Regulator: DDB1 (damage specific DNA binding protein 1)
Organism: Homo sapiens
Source: RegNetwork

Targets (16):
- ABL1 (ABL proto-oncogene 1, non-receptor tyrosine kinase)
- DET1 (DET1 partner of COP1 E3 ubiquitin ligase)
- USP40 (ubiquitin specific peptidase 40)
- DCAF8 (DDB1 and CUL4 associated factor 8)
- CDKN2A (cyclin dependent kinase inhibitor 2A)
- DTL (denticleless E3 ubiquitin protein ligase adapter)
- WDTC1 (WD and tetratricopeptide repeats 1)
- ERCC8 (ERCC excision repair 8, CSA ubiquitin ligase complex subunit)
- CUL4B (cullin 4B)
- SKP2 (S-phase kinase associated protein 2)
- VAMP3 (vesicle associated membrane protein 3)
- LMO4 (LIM domain only 4)
- CUL4A (cullin 4A)
- DCAF11 (DDB1 and CUL4 associated factor 11)
- BRAP (BRCA1 associated protein)
- DDB2 (damage specific DNA binding protein 2)
